Phenotype: Pulmonary aterial intimal fibrosis
Species: Homo sapiens
Database: Human Phenotype Ontology gene annotations
Description: Formation of excess fibrous connective tissue in the tunica intima (innermost layer) of arteries in the pulmonary circulation.
Identifier: HP:0005312
Parent terms: is a Abnormal pulmonary artery morphology

Genes with this phenotype in their diseases (1):
- BMPR2 (bone morphogenetic protein receptor type 2): pulmonary hypertension, primary, 1 (OMIM:178600, frequent)
